BET1L
Homo sapiens, miEAA, miRTarBase mature

microRNAs (9):
hsa-miR-4772-3p hsa-miR-5197-5p hsa-miR-183-5p hsa-miR-6736-3p hsa-miR-320a-3p hsa-miR-639 hsa-miR-6787-3p hsa-miR-216a-5p hsa-miR-1229-3p
